Gene list: alternating hemiplegia of childhood
Species: Homo sapiens
Database: Harmonizome dataset DISEASES Text-mining Gene-Disease Association Evidence Scores
Description: A hemiplegia characterized by recurrent episodes of temporary weakness or complete paralysis on one or both sides of the body. (Human Disease Ontology, DOID_0050635)
Set type: disease
Association: gene-disease associations from automated text-mining of biomedical literature
Measurement: association by text-mining

Genes (14):
ATP1A3, NR0B1, ATP1A2, CACNA1A, SLC2A1, SLC2A3, TAP1, PRRT2, CR2, ATP11A, SLC1A3, DNAH8, SCN1A, CD63
